# thromboxane A2 receptor binding

Organism: Sus scrofa
Source: Gene Ontology annotations
Aspect: molecular function
Evidence codes: IBA biological aspect of ancestor; IEA electronic annotation

Binding to a thromboxane A2 receptor.

Genes annotated directly (1):
- RPGRIP1L (RPGRIP1 like): enables, IBA; IEA

Identifier: GO:0031870
Synonyms: prostanoid TP receptor binding
Parent terms: is a prostanoid receptor binding
